Organism: Mus musculus
Source: miEAA, GO Annotations indirect mature

microRNAs (30):
mmu-miR-125b-1-3p, mmu-miR-133a-3p, mmu-miR-15a-5p, mmu-miR-181a-5p, mmu-miR-18a-5p, mmu-miR-1a-3p, mmu-miR-216a-5p, mmu-miR-29a-3p, mmu-miR-29b-3p, mmu-miR-3065-5p, mmu-miR-3076-5p, mmu-miR-3090-5p, mmu-miR-324-3p, mmu-miR-329-3p, mmu-miR-335-3p, mmu-miR-338-3p, mmu-miR-346-3p, mmu-miR-362-3p, mmu-miR-362-5p, mmu-miR-466d-5p, mmu-miR-466i-3p, mmu-miR-466i-5p, mmu-miR-466k, mmu-miR-466l-5p, mmu-miR-493-3p,
mmu-miR-494-3p, mmu-miR-669b-5p, mmu-miR-758-3p, mmu-miR-7b-5p, mmu-miR-9-5p

microRNA set: prostate epithelial cord arborization involved in prostate glandular acinus morphogenesis (GO:0060527)
